Phenotype: Pcv7 neuroblast
Species: Drosophila melanogaster
Database: FlyBase phenotype annotations (phenotypic class, or the anatomical structure affected)
Description: Neuroblast 7 of the ventral central protocerebrum.
Identifier: FBbt:00006004
Parent terms: is a ventral central protocerebral neuroblast

Genes whose perturbation gives this phenotype (1):
- vnd (ventral nervous system defective): vnd<6> (embryonic stage 9) PMID:17038517; vnd<6> (embryonic stage 11) PMID:17038517
